# SIRPB1

Organism: Homo sapiens
Source: Harmonizome dataset Pathway Commons Protein-Protein Interactions
Set type: interacting protein
Association: protein-protein associations from low-throughput or high-throughput protein-protein interaction data
Measurement: association by data aggregation

signal-regulatory protein beta 1. The protein encoded by this gene is a member of the signal-regulatory-protein (SIRP) family, and also belongs to the immunoglobulin superfamily. SIRP family members are receptor-type transmembrane glycoproteins known to be involved in the negative regulation of receptor tyrosine kinase-coupled signaling processes. This protein was found to interact with TYROBP/DAP12, a protein bearing immunoreceptor tyrosine-based activation motifs. This protein was also reported to participate in the recruitment of tyrosine kinase SYK. Multiple transcript variants encoding different isoforms have been found for this gene. [provided by RefSeq, Feb 2009] (NCBI Entrez Gene Database, 10326)

Genes (3):
- SYK (spleen associated tyrosine kinase)
- UBC (ubiquitin C)
- TYROBP (transmembrane immune signaling adaptor TYROBP)

Link: http://www.ncbi.nlm.nih.gov/gene/10326
